# Usher syndrome type 2A

Organism: Rattus norvegicus
Source: Alliance of Genome Resources disease annotations
Evidence codes: IEA electronic annotation

An Usher syndrome type 2 characterized by moderate to severe sensorineural hearing loss, mainly affecting perception of high frequency sounds and progressive retinitis pigmentosa that has material basis in homozygous or compound heterozygous mutation in the USH2A gene on chromosome 1q41.

Associated genes (2):
- Pdzd7 (PDZ domain containing 7): implicated via orthology, IEA based on PDZD7 (Hsa)
- Ush2a (usherin): implicated via orthology, IEA based on USH2A (Hsa), Ush2a (Mmu), ush2a (Dre); IEA based on USH2A (Hsa)

Identifier: DOID:0110838
Synonyms: USH2A; Usher syndrome, type IIA
Parent terms: is a Usher syndrome type 2
